# Intracranial Hypertension

Organism: Homo sapiens
Source: Enrichr library DisGeNET
Set type: genes associated with a disease
Resource: https://www.disgenet.org

Genes (34):
- BCL2 (BCL2 apoptosis regulator)
- CASP8 (caspase 8)
- CCM2 (CCM2 scaffold protein)
- DKK1 (dickkopf Wnt signaling pathway inhibitor 1)
- EPCAM (epithelial cell adhesion molecule)
- ERF (ETS2 repressor factor)
- FAN1 (FANCD2 and FANCI associated nuclease 1)
- FGFR2 (fibroblast growth factor receptor 2)
- FGFR3 (fibroblast growth factor receptor 3)
- HMGB1 (high mobility group box 1)
- HSD11B1 (hydroxysteroid 11-beta dehydrogenase 1)
- KRAS (KRas proto-oncogene, GTPase)
- KRIT1 (KRIT1 ankyrin repeat containing)
- L1CAM (L1 cell adhesion molecule)
- MLH1 (mutL homolog 1)
- MLH3 (mutL homolog 3)
- MSH2 (mutS homolog 2)
- MSH6 (mutS homolog 6)
- NLRC4 (NLR family CARD domain containing 4)
- NLRP3 (NLR family pyrin domain containing 3)
- PDCD10 (programmed cell death 10)
- PDE4D (phosphodiesterase 4D)
- PIK3CA (phosphatidylinositol-4,5-bisphosphate 3-kinase catalytic subunit alpha)
- PMS1 (PMS1 homolog 1, mismatch repair system component)
- PMS2 (PMS1 homolog 2, mismatch repair system component)
- PRF1 (perforin 1)
- PRKAR1A (protein kinase cAMP-dependent type I regulatory subunit alpha)
- PTEN (phosphatase and tensin homolog)
- SLC4A10 (solute carrier family 4 member 10)
- SOST (sclerostin)
- TCF12 (transcription factor 12)
- TGFBR2 (transforming growth factor beta receptor 2)
- TWIST1 (twist family bHLH transcription factor 1)
- ZIC1 (Zic family zinc finger 1)
